# L2_3_cux2, Temporal cortex

Organism: Homo sapiens
Source: singleCellBase
Tissue: Temporal cortex

Markers, PMID 33028830 (10):
AGBL1 GLIS3 COL5A2 GPC6 PRSS12 LAMP5 CUX2 FREM3 PDGFD LAMA2

Markers, PMID 33028830 (9):
COL5A2, DCC, LTK, FREM3, PDGFD, PARD3, CUX2, LAMP5, PRSS12

Markers, PMID 33028830 (11):
- COBLL1 (cordon-bleu WH2 repeat protein like 1)
- COL5A2 (collagen type V alpha 2 chain)
- CUX2 (cut like homeobox 2)
- DCC (DCC netrin 1 receptor)
- FREM3 (FRAS1 related extracellular matrix 3)
- LAMA2 (laminin subunit alpha 2)
- LAMP5 (lysosome associated membrane protein 5)
- PDGFD (platelet derived growth factor D)
- PLCH1 (phospholipase C eta 1)
- PRSS12 (serine protease 12)
- RORB (RAR related orphan receptor B)

Subtypes: L2_3_Cux2_Frem3; L2_Cux2_Lamp5; L3_Cux2_Prss12
Papers: Identification of epilepsy-associated neuronal subtypes and gene expression underlying epileptogenesis
